Organism: Homo sapiens
Source: Enrichr library GO Biological Process 2026
Set type: genes annotated to a Gene Ontology biological process
Resource: http://www.geneontology.org/

Genes (39):
ACVR1, APBB1, APC, BRD7, CCL2, CDC73, CDK2AP2, CDKN1A, CDKN2B, CDKN2D, CRLF3, DACT1, DCUN1D3, DLG1, E2F7, FAM107A, FHL1, GFI1B, GPNMB, GPR15LG, INHBA, JADE1, KANK2, KLF4, MYO16,
PKD2, PRMT2, PTEN, RB1, RBL1, RBL2, SLFN11, SOX2, SUSD2, TFDP3, TMSB4X, WEE1, ZC3H12D, ZNF655

Set: Negative Regulation of Cell Cycle G1/S Phase Transition (GO:1902807)
